PMC7863452-12920 2021 883 MOESM4 ESM.xls-SRG 10 GE1-HCC Vs 17NT-GENENAME CASZ1
Homo sapiens, Enrichr library Rummagene transcription factors

Study: PMC7863452
Set type: gene sets mined from supplementary tables of open-access papers
Resource: https://rummagene.com/

Genes (132):
A2M, ACSM1, ADGRL2, AGXT2, ASAP3, ATF5, AXL, B3GNT8, BIRC3, BIRC5, BMP10, C1QC, C5AR1, CACNA1H, CAV2, CCDC71L, CCL18, CCL3, CCL3L1, CCL3L3, CCL4, CCL4L1, CCL4L2, CD4, CD5L,
CD84, CEBPZ, CFAP251, CHMP2B, CLEC1B, CLEC4G, COL25A1, COLEC10, CR1, CR1L, CUL7, CXCL1, CXCL12, CXCL14, CXCL2, CXCL3, CYP2C18, CYP2C19, CYP2C9, DBP, DIXDC1, DNM3, E2F1, ECM1, EDNRB,
EFNB3, ERRFI1, ESR1, ETS2, FBXL18, FCGR2A, FCGR2B, FCGR2C, FCHO2, FOSL1, GDF2, GNG12, H2AC4, H2AC8, HHIP, IGFBP1, IL33, IL4R, IL6ST, ITLN1, ITLN2, KLF6, LILRA1, LILRA2, LILRA3,
LILRA4, LILRA6, LILRB1, LILRB2, LILRB5, LRRC47, MAFF, MARCO, MCL1, MDK, MOB1A, MROH1, MT1X, MT2A, NAMPT, NCOA7, NEDD9, NNMT, NT5E, NUP35, OLFM1, ORAI3, OSTF1, PDLIM3, PDLIM5,
PHACTR2, PLEKHH3, PPP2R2A, PTGIS, PTGS2, RECQL4, RGS2, RIPOR3, RND3, RNF149, S100A9, SEMA4G, SERPINA3, SIGLEC10, SIGLEC11, SIGLEC16, SMO, SOCS2, SOCS3, SPSB1, TBXA2R, TCEA1, TCIM, TCTN1, TIMD4,
TNFRSF1B, TNKS2, UPP1, VIPR1, VSIG4, ZFP36, ZFTRAF1
